regulation of circadian rhythm
Rattus norvegicus, Gene Ontology annotations

Any process that modulates the frequency, rate or extent of a circadian rhythm. A circadian rhythm is a biological process in an organism that recurs with a regularity of approximately 24 hours.

Identifier: GO:0042752
Parent terms: is a regulation of biological process
Regulates: regulates circadian rhythm
Child terms with annotated genes: entrainment of circadian clock (30); regulation of circadian sleep/wake cycle (42); positive regulation of circadian rhythm (33); negative regulation of circadian rhythm (17); regulation of locomotor rhythm (4)
Aspect: biological process
Evidence codes: IBA biological aspect of ancestor; IDA direct assay; IEA electronic annotation; IMP mutant phenotype; ISO sequence orthology; ISS sequence or structural similarity

Genes annotated directly (9):
- Fbxw7 (F-box and WD repeat domain containing 7): involved in, ISS; IBA; IEA; ISO
- Klf10 (KLF transcription factor 10): involved in, IMP PMID:20070857
- LOC134478873 (serine/threonine-protein phosphatase PP1-beta catalytic subunit-like): involved in, IBA
- Ppp1cc (protein phosphatase 1 catalytic subunit gamma): involved in, ISS; IBA; IEA; ISO
- Ppp1cb (protein phosphatase 1 catalytic subunit beta): involved in, ISS; IBA; ISO
- Nr1d1 (nuclear receptor subfamily 1, group D, member 1): involved in, IDA PMID:22425774; IEA; ISO
- Csnk1d (casein kinase 1, delta): involved in, ISS; IBA; ISO
- Opn4 (opsin 4): involved in, ISS; IBA; ISO
- Ppp1ca (protein phosphatase 1 catalytic subunit alpha): involved in, ISS; IBA; IEA; ISO

Genes annotated directly: involved in, ISS; ISO (24):
- Mapk9 (mitogen-activated protein kinase 9)
- Top2a (DNA topoisomerase II alpha)
- Cry2 (cryptochrome circadian regulator 2)
- Ppargc1a (PPARG coactivator 1 alpha)
- Gsk3b (glycogen synthase kinase 3 beta)
- Bhlhe40 (basic helix-loop-helix family, member e40)
- Prkaa2 (protein kinase AMP-activated catalytic subunit alpha 2)
- Pparg (peroxisome proliferator-activated receptor gamma)
- Per1 (period circadian regulator 1)
- Rorb (RAR-related orphan receptor B)
- Cry1 (cryptochrome circadian regulator 1)
- Mtor (mechanistic target of rapamycin kinase)
- Per2 (period circadian regulator 2)
- Mapk8 (mitogen-activated protein kinase 8)
- Ddb1 (damage-specific DNA binding protein 1)
- Hnf4a (hepatocyte nuclear factor 4, alpha)
- Hdac3 (histone deacetylase 3)
- Rock2 (Rho-associated coiled-coil containing protein kinase 2)
- Mapk10 (mitogen activated protein kinase 10)
- Usp7 (ubiquitin specific peptidase 7)
- Timeless (timeless circadian regulator)
- Id2 (inhibitor of DNA binding 2)
- Drd4 (dopamine receptor D4)
- Atg7 (autophagy related 7)

Genes annotated directly: involved in, IEA; ISO (13):
Sirt6, Maged1, Kdm2a, Usp9x, Btrc, Tardbp, Prkdc, Ezh2, Pml, Magel2, Ube3a, Prox1, Ccar2

Genes annotated directly: involved in, ISO (8):
Csnk1e Fbxl3 Srrd Adcy1 Sfpq Rora Npas2 Spsb4

Genes annotated directly: involved in, ISS; IEA; ISO (11):
Prkaa1 Clock Nono Pspc1 Cdk1 Hnrnpd Noct Prkcg Ppara Siah2 Nr1d2

Further genes annotated to more specific terms (71):
Aanat, Ada, Adora1, Adora2a, Adrb1, Alb, Atoh7, Bmal1, Bmal2, Cartpt, Casp1, Chrm1, Chrnb2, Cipc, Cort, Crtc1, Csf2, Drd1, Drd2, Drd3, Fbxl21, Fbxw11, Fxr1, Ghrh, Ghrhr,
Ghrl, Grin2b, Hcrtr2, Il18, Il6, Kat5, Kcna2, Lepr, Mta1, Mtnr1b, Nkx2-1, Nlgn1, Nmu, Nps, Npy2r, Nr2f6, Opn5, Oprl1, Parp1, Pasd1, Pde6b, Per3, Pglyrp1, Phlpp1, Piwil2,
Pmch, Prkg1, Ptgdr, Ptgdrl1, Ptgds, Ptger1, Ptger2, Ptger3, Ptger4, Rbm4, Rbm4b, Rorc, Sik1, Sin3a, Sox14, Thrap3, Tp53, Usp2, Uts2, Uts2r, Zfhx3
